response to low fluence red light stimulus
Arabidopsis thaliana, Gene Ontology annotations

Any process that results in a change in state or activity of a cell or an organism (in terms of movement, secretion, enzyme production, gene expression, etc.) as a result of a low fluence red light stimulus. Red light is electromagnetic radiation of wavelength of 580-700nm. Low fluence red light is defined in this case as short pulses of red light followed by darkness, providing a light level of 0.001-0.1 mmol/m2/sec.

Identifier: GO:0010202
Parent terms: is a response to low light intensity stimulus; is a response to red light
Aspect: biological process
Evidence codes: IEP expression pattern; IMP mutant phenotype

Genes annotated directly (2):
- AT2G18010 (SAUR-like auxin-responsive protein family): involved in, IEP PMID:28586421
- PHYB (phytochrome B): acts upstream of or within, IMP PMID:9351250
